positive regulation of mitochondrial fusion
Sus scrofa, Gene Ontology annotations

Any process that increases the frequency, rate or extent of merging of two or more mitochondria within a cell to form a single compartment.

Identifier: GO:0010636
Parent terms: is a regulation of mitochondrial fusion; is a positive regulation of organelle organization; is a positive regulation of developmental process
Regulates: positively regulates mitochondrial fusion
Aspect: biological process
Evidence codes: IEA electronic annotation

Genes annotated directly (1):
- MSTO1 (misato mitochondrial distribution and morphology regulator 1): involved in, IEA
